Structure: migratory cranial neural crest
Species: Danio rerio
Database: Alliance of Genome Resources curated wild-type expression
Description: Migratory cranial neural crest population that develops from premigratory cranial neural crest. This group of neural crest has undergone ectomesenchymal transition and delamination.
Identifier: ZFA:0007087
Parent terms: is a cranial neural crest; is a migratory neural crest
Child terms with annotated genes: migratory cranial neural crest cell (3)
Aspect: zebrafish anatomy

Genes expressed here (3):
- dlx2a (distal-less homeobox 2a): (Segmentation:14-19 somites, RNA in situ) PMID:30341107; (Pharyngula:Prim-5, RNA in situ) PMID:30341107; 2 more
- crestin (crestin): (Pharyngula:Prim-5, RNA in situ) PMID:30073783
- sox10 (SRY-box transcription factor 10): (Segmentation:20-25 somites, RNA in situ) PMID:30073783; (Segmentation:14-19 somites, RNA in situ) PMID:30073783; 1 more

Further genes annotated to more specific terms (1):
chaf1a
